# Fanconi renotubular syndrome 4

Organism: Homo sapiens
Source: Alliance of Genome Resources disease annotations
Evidence codes: IAGP association of genotype and phenotype

A Fanconi syndrome that has material basis in heterozygous mutation in the HNF4A gene on chromosome 20q13.

Associated genes (1):
- HNF4A (hepatocyte nuclear factor 4 alpha): implicated, IAGP

Identifier: DOID:0080760
Synonyms: Fanconi Renotubular Syndrome 4 with Maturity-Onset Diabetes of the Young; FRTS4; FRTS4 with MOD; FRTS4 with MODY
Parent terms: is a maturity-onset diabetes of the young; is a autosomal dominant disease; is a Fanconi syndrome
